PI-3K cascade:FGFR3
Homo sapiens, miEAA, miRPathDB Reactome mature

microRNAs (13):
- hsa-miR-4643
- hsa-miR-548b-3p
- hsa-miR-152-3p
- hsa-miR-376c-3p
- hsa-miR-302a-5p
- hsa-miR-433-3p
- hsa-miR-1276
- hsa-miR-7109-3p
- hsa-miR-448
- hsa-miR-503-5p
- hsa-miR-622
- hsa-miR-140-5p
- hsa-miR-218-1-3p
